Organism: Caenorhabditis elegans
Source: Gene Ontology annotations
Aspect: cellular component
Evidence codes: IEA electronic annotation

Genes annotated directly (1):
- T01C3.2 (Transcription and mRNA export factor ENY2): part of, IEA

GO term: DUBm complex
A protein complex that forms part of SAGA-type complexes SAGA and SLIK, and mediates deubiquitination of histone H2B. In S. cerevisiae, the DUBm consists of the proteins Ubp8p, Sgf11p, Sus1p, and Sgf73p.
Identifier: GO:0071819
Synonyms: deubiquitinating module; deubiquitination module
Parent terms: is a nuclear protein-containing complex
